Organism: Homo sapiens
Source: Human Phenotype Ontology gene annotations

Genes with this phenotype in their diseases (3):
- SGSH (N-sulfoglucosamine sulfohydrolase): mucopolysaccharidosis type 3A (OMIM:252900)
- HGSNAT (heparan-alpha-glucosaminide N-acetyltransferase): mucopolysaccharidosis type 3C (OMIM:252930)
- NAGLU (N-acetyl-alpha-glucosaminidase): mucopolysaccharidosis type 3B (OMIM:252920)

Phenotype: Dense calvaria
An abnormal increase of density of the bones making up the calvaria.
Identifier: HP:0000250
Synonyms: Dense skull cap
Parent terms: is a Abnormal calvaria morphology; is a Increased skull ossification
